Organism: Homo sapiens
Source: ChEA3 tissue library, pancreas
Content: genes co-expressed with the factor in samples of this tissue

Co-expressed genes (300):
ZNF768, ZNF787, SAMD1, SF3A2, TRIM28, TBC1D10B, ERF, MEN1, SMPD4, MBD3, PELP1, PTBP1, NCLN, GPS1, PHRF1, RBM42, ATAD3A, PEX14, DDX54, STK11, SEPTIN9, C19orf47, U2AF2, RPUSD1, B4GALT2,
SLC25A10, TBL3, DAZAP1, CPTP, NELFB, RNF44, PRKCSH, SCAF1, CTB-50L17.10, TCF3, FBRS, SRRT, CCDC137, CHERP, CDAN1, RAVER1, ZNF444, WDR24, ZNF865, PEX10, CNOT3, SIX5, KHSRP, PAK4, CHMP1A,
ZNF579, NUP62, AKT1S1, POLD1, ZNF598, FBXL19, CEP131, EPN1, RBM10, WIZ, RPS6KA4, MTA1, HSPBP1, KLF16, ATAD3B, TCOF1, MAP3K11, ARHGDIA, NECAB3, RP11-22B23.1, DCAF15, TOMM40, ZNF205, MUS81, THOP1,
MAP7D1, PTDSS2, TRAF7, KMT2B, SKI, ZNF282, REXO1, NOC4L, MIIP, ARHGAP39, AKT1, MIER2, BOP1, CSNK1G2, SART1, NADK, DVL1, FIZ1, TAB1, SARS2, SPNS1, UNKL, GPR137, MLLT1, FAAP100,
SCAMP4, CLN6, RANGAP1, RPAP1, DHX37, LRRC45, SPINDOC, USP21, STRN4, ORAI1, XAB2, PRR12, EDC4, ZMYND19, ZNF219, ILF3, ATXN2L, SLC29A2, HSF1, PPP6R1, MED25, MYO1C, ENTREP3, PXN, ZNF574,
KCTD17, NACC1, SLC4A2, SLC25A22, BRAT1, TRAF2, GATD1, RFNG, SDF4, RFX1, ZC3H18, BICRA, BRME1, DHX34, GIPC1, ZNF213, NLRX1, CCHCR1, NELFA, SCRIB, WDR62, TONSL, EHMT2, KIAA2013, SGTA,
EHD1, BTBD2, CTDSP1, STK25, SAMD10, SH3GL1, CORO1B, DNAAF5, PPP5C, POLRMT, INO80E, MAEA, SNX8, ZNF628, MYBBP1A, TMEM250, DYRK1B, SOX12, PUS1, PABPN1, CASKIN2, AGAP3, GTPBP3, AXIN1, PAQR4,
TEDC1, TTYH3, INPP5E, NCAPH2, ZNF408, CLUH, ZBTB45, TUBGCP2, LZTS2, SETD1A, AP2A1, POLE, LIMK1, BRD9, PIDD1, CTBP2, PRR22, UBE2M, TBCD, KLHL17, NDOR1, CNTROB, RCCD1, MOGS, CDK11B,
PIGQ, NOC2L, RTN4R, RUSC1, ALDH16A1, TRIM65, ARHGAP33, E2F4, PKMYT1, LRFN4, INTS11, TACC3, ADGRB2, DDX11, C1orf159, MEX3D, MARK2, CHAF1A, TMUB1, KIF7, FOXK2, TAOK2, PTMS, RABL6, H2AX,
LEMD2, RNH1, TAF6, FBRSL1, CARD10, MLST8, PPAN, BOK, SLC2A4RG, SIGIRR, LRRC14, VARS2, ACTMAP, VPS37B, XRCC3, TRIM11, PRICKLE3, NR2F6, MAP2K7, PPP1R26, VARS1, TEDC2, INTS1, CENPB, TRMT61A,
SCYL1, TRMT2A, RALY, PLCB3, MCM5, CTU1, GALNS, LRWD1, ARMC6, SH3BP5L, UPF1, OTUD5, BCL9L, FZR1, HNRNPL, FBXL6, ZNF316, ESRRA, FBF1, PCYT2, C11orf68, ATXN7L3, MBOAT7, EGLN2, KIF22,
GET4, CAPN15, HGH1, PGAP6, RNF126, E2F1, NDUFV1, MGAT4B, SLC75A1, PIF1, TUT1, CACTIN, PPRC1, HES4, DPP9, FKBP8, DGKZ, NFATC2IP, HACL2, KLC2, DNASE1L1, HMG20B, DUS1L, ADRM1, TSPAN4

Transcription factor: MAZ (MYC associated zinc finger protein)
